Gene set: sox17
Organism: Homo sapiens
Source: Harmonizome dataset GeneRIF Biological Term Annotations
Set type: biological term
Association: gene-biological term associations from literature-supported statements describing functions of genes
Measurement: association by literature curation
SRY (sex determining region Y)-box 17. This gene encodes a member of the SOX (SRY-related HMG-box) family of transcription factors involved in the regulation of embryonic development and in the determination of the cell fate. The encoded protein may act as a transcriptional regulator after forming a protein complex with other proteins. [provided by RefSeq, Jul 2008] (NCBI Entrez Gene Database, 64321)

Genes (9):
- PROM1 (prominin 1)
- SOX8 (SRY-box transcription factor 8)
- ZNF202 (zinc finger protein 202)
- MIR200A (microRNA 200a)
- NOTCH1 (notch receptor 1)
- SOX17 (SRY-box transcription factor 17)
- ECE1 (endothelin converting enzyme 1)
- ZEB2 (zinc finger E-box binding homeobox 2)
- WNT3A (Wnt family member 3A)
